posterior embryotoxon
Homo sapiens, Harmonizome dataset HPO Gene-Disease Associations

A posterior embryotoxon is the presence of a prominent and anteriorly displaced line of Schwalbe. (Human Phenotype Ontology, HP_0000627)

Link: http://compbio.charite.de/hpoweb/showterm?id=HP:0000627
Set type: phenotype
Association: gene-phenotype associations by mapping disease genes to disease phenotypes
Measurement: association by data aggregation

Genes (30):
BAZ1B, CLIP2, COX7B, ELN, FOXC1, GTF2I, GTF2IRD1, HCCS, JAG1, LIMK1, PEX1, PEX10, PEX11B, PEX12, PEX13, PEX14, PEX16, PEX19, PEX2, PEX26, PEX3, PEX5, PEX6, PIK3R1, PITX2,
RFC2, SLC38A8, TBL2, TBX1, YAP1
